# DMS-114

Organism: Homo sapiens
Source: Harmonizome dataset COSMIC Cell Line Gene Mutation Profiles
Set type: cell line
Association: gene-cell line associations by mutation of gene in cell line
Measurement: gene mutation by data aggregation

Genes (391):
AASS, ABCA6, ABCB7, ACACA, ACAD8, ACO2, ACTL7B, ADAMDEC1, ADAMTS12, ADAMTS14, ADCY9, ADGRF2P, ADGRG3, ADGRG4, ADRA2A, AHNAK, AKAP8L, AKAP9, AKR7A3, AKT1, ALOX12, ALPK1, ALPL, ANK2, ANKRD36,
ANO7, ANXA5, APEX1, ARHGAP42, ARPP21, ATP6V0A4, ATP6V1A, AXL, B4GALNT1, BAG3, BAZ2A, BCAS2, BCAS3, BMP5, BTAF1, BTNL3, C2CD2L, C2CD3, C7, CACNA1S, CALHM5, CARMIL3, CASZ1, CBFA2T2, CCDC142,
CCDC150, CD80, CDC40, CDK15, CEACAM21, CELA3A, CELF1, CENPE, CEP170, CHD1L, CHD6, CHRNB1, CLEC11A, CLK1, CLPX, CNTNAP4, COL14A1, COL3A1, CPED1, CRISPLD1, CSMD1, CSMD3, CUL7, CX3CR1, CXCL6,
CYP26B1, CYP2C19, DAPK1, DCHS2, DCN, DDX27, DEPDC1B, DHX29, DIDO1, DLC1, DNAH2, DNAJB12, DNAJC21, DNALI1, DOP1A, DPP8, DSE, DSP, EHMT2, EIF3E, ERVW-1, EXOG, FAM47A, FAT1, FAT3,
FBF1, FBN1, FEM1B, FGD1, FGF11, FKBP9, FMO2, FMO4, FOXM1, FOXP1, FOXRED2, FTH1P19, FTMT, FUCA1, GADL1, GAP43, GGT5, GIGYF1, GLI2, GNPTAB, GOLGA3, GPA33, GPNMB, GPR139, GRAMD2B,
GRM7, GSE1, H2AC20, HDAC8, HELLS, HEMGN, HEPACAM2, HEPHL1, HEXD, HGF, HGS, HK1, HMGXB3, HNRNPC, HOMER2, HSPBAP1, IFT81, INPP4B, IRGC, IRS1, ISG20, KAT5, KBTBD12, KCNB1, KCNK7,
KHK, KHSRP, KIAA0319, KIAA1328, KIAA1614, KIF26B, KLRC1, KMT5B, KRT38, KRTAP4-3, LAMA5, LILRB1, LILRB2, LIN9, LMBR1L, LOC81691, LRP1B, LRRC42, LRRIQ1, LTA4H, LYPD3, LYST, LYZL4, MAG, MAP3K11,
MATCAP1, MATN3, MCF2, MCM9, METTL8, METTL9, MGAM, MIA3, MICAL2, MICALL2, MID1, MIOX, MRGPRD, MRGPRX4, MS4A14, MSH2, MTCL2, MTMR11, MUC12, MUC16, MUC4, MUC5AC, MUC5B, MX2, MYH8,
MYPN, MYT1L, NANOG, NBPF10, NBPF9, NCKAP1L, NCOA1, NCOA4, NCOA6, NCOR2, NEUROD6, NEXN, NFASC, NGRN, NICN1, NIPBL, NLRP13, NPAS3, NPC1L1, NRDC, NTSR1, NUBP1, NVL, NWD1, NYAP2,
OCA2, OIP5, OR10G2, OR10Q1, OR2L3, OR2L8, OR4K15, OR51E1, OR5AP2, OR5W2, OR6K3, OR6S1, OR9G1, ORAI2, OTULINL, PARP9, PASK, PCDHG@, PCDHGA2, PCDHGB1, PCGF5, PDC, PDE11A, PDE3A, PEX19,
PF4, PGGHG, PHKG1, PIDD1, PIGN, PKHD1L1, PKN2, PLA1A, PLCB1, PLD5, PLEKHG3, PML, PMP2, PNISR, PNRC2, POC5, POGZ, POTED, PPIP5K2, PPL, PPP1R10, PPP1R3A, PPP6R3, PPRC1, PRB2,
PRDM9, PRPF6, PRR14, PRR14L, PRSS55, PRSS8, PSG11, QKI, RAB15, RAB2A, RASGRP2, RBM10, RBM20, RBPJL, RCC1, RFPL2, RGS20, RHBDD2, RHBDL1, RHO, RNF133, RNF151, ROS1, RPL29, RPTN,
RTKN, S1PR1, SAMD9L, SCGN, SCNN1D, SEC23A, SEMA5A, SESN2, SETD1A, SIGLEC12, SLAIN1, SLC22A2, SLC25A30, SLC26A6, SLC2A10, SLC39A12, SLC49A4, SLC4A8, SMARCA4, SMC6, SNCAIP, SNRPB, SNTG2, SPG7, SPRN,
SRCAP, SRRM2, ST6GALNAC5, SULF1, SUPT6H, SUPV3L1, SUZ12, SYNE2, SYNJ1, TAS2R30, TBC1D8, TCF20, TDH, TEAD3, TECPR1, TEP1, TJP1, TKTL2, TLR1, TM7SF3, TMEM11, TMEM225, TMEM255B, TMEM72, TNFRSF11A,
TNFRSF8, TP53, TPM4, TPTE, TRAF6, TRANK1, TRIM6, TRIM6-TRIM34, TRPM7, TTLL9, TUBE1, TYR, UBA7, UBR3, UCHL5, UCP2, UNC5B, UNC5D, USH1C, USP15, VPS13D, WDR47, WDR72, WDR90, WIZ,
WWC1, XPO1, YRDC, ZBTB39, ZDHHC11, ZIC4, ZNF100, ZNF217, ZNF23, ZNF280D, ZNF609, ZNF683, ZNF717, ZNF875, ZSCAN30, ZSCAN5B
